GO term: tubulin binding
Species: Macaca mulatta
Database: Gene Ontology annotations
Description: Binding to monomeric or multimeric forms of tubulin, including microtubules.
Identifier: GO:0015631
Parent terms: is a cytoskeletal protein binding
Child terms with annotated genes: microtubule binding (252); alpha-tubulin binding (29); gamma-tubulin binding (26); beta-tubulin binding (32)
Aspect: molecular function
Evidence codes: IBA biological aspect of ancestor; IEA electronic annotation

Genes annotated directly: enables, IEA (36):
A0A5F7ZC55 ATF5 CACYBP CDK5RAP2 CEP135 CKAP5 CLASP1 CLASP2 DAG1 DCTN1 EML1 FYN GJA1 HDGFL3 KATNIP KIF14 LRRK2 MAP1A MAP1S MAP2 MAP4 MAP7D3 MAPT NEFL NUMA1
PADI6 PHF6 PPP1R42 PRKN PRNP PRUNE1 RPS3 STRBP TBCC TPR UNC5C

Genes annotated directly: enables, IBA; IEA (5):
- TTLL6 (tubulin tyrosine ligase like 6)
- TTLL4 (tubulin tyrosine ligase like 4)
- TPPP3 (tubulin polymerization promoting protein family member 3)
- CPAP (centrosome assembly and centriole elongation protein)
- TPPP2 (tubulin polymerization promoting protein family member 2)

Genes annotated directly: enables, IEA; IBA (4):
- TPPP (tubulin polymerization promoting protein)
- NCALD (neurocalcin delta)
- RITA1 (RBPJ interacting and tubulin associated 1)
- IFT81 (intraflagellar transport 81)

Genes annotated directly: enables, IBA (20):
- DLEC1 (DLEC1 cilia and flagella associated protein)
- AGBL5 (AGBL carboxypeptidase 5)
- AGBL1 (AGBL carboxypeptidase 1)
- TTLL7 (tubulin tyrosine ligase like 7)
- STMND1 (stathmin domain containing 1)
- TTLL11 (tubulin tyrosine ligase like 11)
- STMN2 (stathmin 2)
- LOC100430938
- STMN3 (stathmin 3)
- AGBL2 (AGBL carboxypeptidase 2)
- AGTPBP1 (ATP/GTP binding carboxypeptidase 1)
- BEND5 (BEN domain containing 5)
- TTLL1 (TTL family tubulin polyglutamylase complex subunit L1)
- STMN1 (stathmin 1)
- AGBL3 (AGBL carboxypeptidase 3)
- TTLL2 (tubulin tyrosine ligase like 2)
- STMN4 (stathmin 4)
- TBCA (tubulin folding cofactor A)
- TTLL5 (tubulin tyrosine ligase like 5)
- TTLL9 (tubulin tyrosine ligase like 9)

Further genes annotated to more specific terms (279):
A0A1D5R806 ABRAXAS1 ABRAXAS2 APC APC2 APPL1 ARHGEF2 ARL4C B9D2 BBS4 BCAS3 BCL2L11 BEX4 BLOC1S2 BRCA2 BRSK1 CAMSAP1 CAMSAP2 CAMSAP3 CAPN6 CAV3 CCDC170 CCDC181 CCDC187 CCDC61
CCDC66 CCDC69 CCDC88A CCDC88B CCDC88C CCP110 CCSAP CCSER2 CCT5 CENPE CENPF CENPV CEP295 CEP350 CEP44 CEP57 CEP57L1 CEP70 CETN3 CFAP100 CFAP144 CFAP157 CGN CIMAP3 CLIP1
CLIP2 CLIP3 CLIP4 CRIPT DCLK1 DCX DDX3X DIAPH3 DIP2B DIXDC1 DLGAP5 DNAI7 DNAL1 DNM1 DNM1L DNM2 DNM3 DRC4 DRG1 DST EFHC1 EMD EML2 EML3 EML4
EML5 EML6 ENKD1 EZR F7HI62 FAM110C FAM161A FES FEZ1 FHDC1 FMN1 FMN2 FSD1 FTCD GABARAP GAS2 GAS2L1 GAS2L2 GAS2L3 GIT1 GJB6 GLI1 GTSE1 HAUS4 HAUS6
HAUS7 HAUS8 HDAC6 HIGD1A HOOK1 HOOK2 HOOK3 HSPH1 HTT IFT54 IFT74 INO80 JAKMIP1 JAKMIP2 JAKMIP3 JMY KANSL1 KANSL3 KATNA1 KATNAL1 KATNAL2 KATNB1 KATNBL1 KIF11 KIF12
KIF13A KIF13B KIF15 KIF16B KIF17 KIF18A KIF18B KIF19 KIF1A KIF1B KIF1C KIF20A KIF20B KIF21A KIF21B KIF22 KIF23 KIF24 KIF25 KIF26A KIF26B KIF27 KIF2A KIF2B KIF2C
KIF3A KIF3B KIF3C KIF4A KIF4B KIF5A KIF5B KIF5C KIF6 KIF7 KIF9 KIFC1 KIFC2 KIFC3 KIR2DS4 KNL1 KNSTRN KRIT1 LOC114675467 LOC696443 LOC696721 LOC712612 LOC718515 LRPPRC LUZP1
MACF1 MAP1B MAP1LC3A MAP1LC3B MAP6 MAP6D1 MAP7D2 MAP9 MAPRE1 MAPRE2 MAPRE3 MARK4 MAST1 MAST2 MID1 MID2 MTCL1 MTCL2 MTCL3 MTUS1 MTUS2 MX1 MX2 NAV3 NDC80
NDE1 NDEL1 NDN NDRG1 NEDD1 NEIL2 NME8 NUF2 NUSAP1 OGG1 OPA1 PACRG PAFAH1B1 PAK1 PDCD5 PEX14 PLK1 POLB PRC1 PSRC1 RAB11A RACGAP1 RANBP10 RCC2 REEP1
REEP2 REEP3 REEP4 RGS14 RMDN1 RMDN2 RMDN3 SAXO1 SAXO6 SBDS SETD2 SKA1 SKA2 SKA3 SMC3 SNCA SPACA9 SPAG5 SPAG8 SPAST SPATA4 SPC24 SPEF1 SPIRE1 SPIRE2
SPMIP6 SSNA1 STARD9 SVBP SYT11 TAOK1 TBCB TBCD TBCE TOGARAM1 TOGARAM2 TPGS1 TRAPPC14 TRIM54 TUBA4A TUBGCP2 TUBGCP3 TUBGCP4 TUBGCP5 TUBGCP6 UXT VAPA VASH2 VPS41 WASHC1
WASL WHAMM WIPF3 ZNF207
